UDP-rhamnose biosynthetic process
Arabidopsis thaliana, Gene Ontology annotations

The chemical reactions and pathways resulting in the formation of UDP-L-rhamnose, a substance composed of rhamnose in glycosidic linkage with uridine diphosphate.

Identifier: GO:0010253
Synonyms: UDP-rhamnose anabolism; UDP-rhamnose biosynthesis; UDP-rhamnose formation; UDP-rhamnose synthesis
Parent terms: is a nucleotide-sugar biosynthetic process
Aspect: biological process
Evidence codes: IBA biological aspect of ancestor; IDA direct assay; IEA electronic annotation; IMP mutant phenotype

Genes annotated directly (4):
- MUM4 (NAD-dependent epimerase/dehydratase family protein): acts upstream of or within, IDA PMID:17190829 | involved in, IBA; IEA
- NRS/ER (nucleotide-rhamnose synthase/epimerase-reductase): acts upstream of or within, IDA PMID:17190829 | involved in, IBA; IEA
- RHM1 (rhamnose biosynthesis 1): acts upstream of or within, IMP PMID:16766693; IDA PMID:17190829 | involved in, IMP PMID:18757557; IBA; IEA
- RHM3 (rhamnose biosynthesis 3): acts upstream of or within, IDA PMID:17190829 | involved in, IBA; IEA
